Organism: Drosophila melanogaster
Source: GTRD 18.06
Method: at least one ChIP-seq meta-cluster of the factor in the promoter, -1000 to +100 bp from the transcription start site

Bound genes (55):
- abd-A (abdominal A)
- ball (ballchen)
- bbx (bobby sox)
- bi (bifid)
- CG11362 (uncharacterized protein)
- CG13631 (uncharacterized protein)
- CG1578 (uncharacterized protein)
- CG3036 (uncharacterized protein)
- CG31729 (uncharacterized protein)
- CG34015 (uncharacterized protein)
- CG4496 (uncharacterized protein)
- CG46321 (uncharacterized protein)
- CG7326 (uncharacterized protein)
- cnc (cap-n-collar)
- CR45716 (pseudo)
- croc (crocodile)
- disco (disconnected)
- dnc (dunce)
- Dp1 (Dodeca-satellite-binding protein 1)
- eIF4H1 (eukaryotic translation initiation factor 4H1)
- Exn (Ephexin)
- Fas3 (Fasciclin 3)
- Fmr1 (Fragile X messenger ribonucleoprotein 1)
- for (foraging)
- GstT4 (Glutathione S transferase T4)
- heph (hephaestus)
- Hex-A (Hexokinase A)
- His2Av (Histone H2A variant)
- Hr3 (Hormone receptor 3)
- Hr4 (Hormone receptor 4)
- Imp (IGF-II mRNA-binding protein)
- IntS2 (Integrator 2)
- klu (klumpfuss)
- lncRNA:CR45624 (long non-coding RNA:CR45624)
- lncRNA:CR45650 (long non-coding RNA:CR45650)
- lncRNA:CR46090 (long non-coding RNA:CR46090)
- mam (mastermind)
- Mhcl (Myosin heavy chain-like)
- mir-4962 (mir-4962 stem loop)
- Nost (Nostrin)
- nub (nubbin)
- Pdp1 (PAR-domain protein 1)
- Pdss2 (Decaprenyl diphosphate synthase subunit 2)
- PGRP-LB (Peptidoglycan recognition protein LB)
- pnt (pointed)
- px (plexus)
- Rab40 (Rab40)
- rudhira (rudhira)
- sbb (scribbler)
- skd (skuld)
- slbo (slow border cells)
- sm (smooth)
- sns (sticks and stones)
- Tlk (Tousled-like kinase)
- tnc (tenectin)

Factor: Q7JP26
